Kinase: TLK1 (tousled like kinase 1)
Organism: Homo sapiens
Source: KEA3, NetworKIN library
Content: substrates predicted by NetworKIN

Predicted substrates (13):
ASF1A, CHEK1, CLSPN, CSN1S1, H1-1, HIRA, INCENP, MBP, MCM2, PTGES3, RAD9A, SNAP23, TLK1
